# olfactory bulb development (GO:0021772)

Organism: Danio rerio
Source: FishEnrichr library GO Biological Process GeneRIF Predicted zscore
Set type: genes predicted for the term from their co-expression with genes already linked to it

Genes (60):
acvrl1, angptl1a, appb, arhgap1, atp6v0cb, atp6v1b2b, ccdc136b, chd5, chrm2a, clstn1, clu, cntn1b, cplx2a, crhb, cxcl18b, ddit3, dmxl2, dpt, egfra, egr1, elavl4, epha4a, fabp7a, fgfr2, fosl2,
gabrb2a, gadd45ba, gja1b, glra1, hapln1a, igf2b, isl1a, jdp2b, jun, kank3, kif1b, ldb2a, lurap1, mapk8ip3, maptb, mlc1, mtbl, ndrg4, pdgfrb, pth2, scn8aa, sdc4, slc1a2b, slc4a4a, snap25a,
socs3a, spry4, sptan1, synj1, tcf21, tgfb1a, thrb, vegfaa, vim, zbtb4
